Tracheal stenosis
Homo sapiens, Enrichr library Jensen DISEASES

Set type: genes associated with a disease
Resource: http://diseases.jensenlab.org/

Genes (15):
- ADAMTS10 (ADAM metallopeptidase with thrombospondin type 1 motif 10)
- ADAMTS17 (ADAM metallopeptidase with thrombospondin type 1 motif 17)
- ADAMTSL2 (ADAMTS like 2)
- CPA1 (carboxypeptidase A1)
- FYRD1 (FYRN and FYRC domains INO80 complex interactor 1)
- IYD (iodotyrosine deiodinase)
- PDE1C (phosphodiesterase 1C)
- PGRMC1 (progesterone receptor membrane component 1)
- PUF60 (poly(U) binding splicing factor 60)
- RHNO1 (RAD9-HUS1-RAD1 interacting nuclear orphan 1)
- SLC22A4 (solute carrier family 22 member 4)
- TBX4 (T-box transcription factor 4)
- TEF (TEF transcription factor, PAR bZIP family member)
- TGFB3 (transforming growth factor beta 3)
- TUBE1 (tubulin epsilon 1)
